Organism: Homo sapiens
Source: LncTarD

Negatively regulated targets (1):
- FAT4 (FAT atypical cadherin 4): Breast cancer, transcriptional regulation, cell migration(+);cell invasion(+);Hippo signaling pathway(+); PMID 30546116

Regulator (lncRNA or gene): ZFHX4-AS1 (ZFHX4 antisense RNA 1)
